Naive T cell, Umbilical cord blood
Homo sapiens, CellMarker 2.0

Cell Ontology: CL:0000898
Papers: Ex vivo expansion of human umbilical cord blood-derived T-lymphocytes with homologous cord blood plasma. The Tohoku journal of experimental medicine 2005 (PMID 15673969)
Tissue: Umbilical cord blood
Condition: normal

Marker genes (2):
- CD3: experiment (PMID 15673969)
- CD45RA: experiment (PMID 15673969)
